GAL3ST2 (Homo sapiens): relations recorded in curated interaction databases

GAL3ST2 interacts with ATP12A (BioGRID) [PMID 33961781]; ATP1A3 (BioGRID) [PMID 33961781]; ATP2B2 (BioGRID) [PMID 33961781]; CANX (BioGRID) [PMID 33961781]; GALNT12 (BioGRID) [PMID 33961781]; GPR50 (BioGRID) [PMID 33961781]; GPRC5C (BioGRID) [PMID 33961781]; HLA-C (BioGRID) [PMID 33961781]; LIPA (BioGRID) [PMID 33961781]; MANEA (BioGRID) [PMID 33961781]; MTUS2 (IntAct/BioGRID) [PMID 25416956]; OS9 (BioGRID) [PMID 33961781]; PRKAB1 (BioGRID) [PMID 31900314]; RNF123 (BioGRID) [PMID 29676528]; STX16 (BioGRID) [PMID 33961781]; STX6 (BioGRID) [PMID 33961781].